Organism: Mus musculus
Source: miEAA, miRPathDB GO Cellular component mature

microRNAs (1):
mmu-let-7a-5p

microRNA set: heterochromatin
